Gene list: Merkel cell:Skin
Species: Homo sapiens
Database: Enrichr library CellMarker Augmented 2021
Set type: marker genes of a cell type
Resource: http://biocc.hrbmu.edu.cn/CellMarker/

Genes (101):
ACE2, ADCY6, AGR2, AGR3, APOBEC1, ARHGEF16, ARL14, B3GALT5, B3GNT3, BCO1, C1orf226, C2orf72, CAMK2N1, CAPN9, CARD10, CDS1, CDX1, CDX2, CGN, CKMT1A, CKMT1B, CLCA1, CLDN3, CLDN4, CLRN3,
COBL, CXADR, DAB2IP, DDAH1, DDR1, DSP, EFNA2, ENTPD8, EPB41L4B, EPCAM, EPS8L3, ERBB2, ERBB3, FABP1, GATA6, GOLT1A, GPR39, GPRIN2, GRB7, GUCA2A, GUCA2B, HNF4G, IHH, INPP5J, KIF12,
KRT18, KRT19, KRT20, KRT8, MAL2, MISP, MMP15, MUC13, MUC2, MUC3A, MYH14, MYO5B, NCAM1, NGEF, NHSL3, NPNT, PCDH1, PHGR1, PKP2, PLEKHA6, PLS1, PPP1R14D, PRR15, PRR15L, PTPRF,
PTPRH, RETNLB, RHPN2, RNF128, RNF186, SHROOM3, SI, SLC44A3, SOWAHB, SOX9, SYT13, SYT7, SYTL5, TFF1, TMEM125, TMEM54, TOM1L1, TOX3, TPSG1, TSPAN1, TSPAN6, TSPAN8, UGT1A10, USH1C, WWC1,
YAP1
